Relations of Homo sapiens HOXB4 in MSigDB transcription factor motif sets, through Pathway Commons

HOXB4 has its expression controlled by ARNT; BPTF; CBFA2T2; CBFA2T3; CUX1; ELF1; FOXF2; FOXJ1; FOXL1; FOXO1; FOXO4; FOXQ1; GATA1; HMGA1; HNF1A; IRF1; JUN; LEF1; MAF; MAX; MAZ; MEF2A; MSX1; MYB; MYC.
HOXB4 has its expression controlled by NHLH1; PAX2; PAX4; PAX8; PITX2; POU2F1; POU6F1; PTF1A; RREB1; RUNX1; RUNX2; SPZ1; SREBF1; SRF; STAT3; STAT4; STAT6; TBP; TCF4; VSX1; ZEB1; ZIC2.